Gene set: PMC9397613-can-21-1692 Supplementary Table S8 - 12 supps8-12.xlsx-S12 Gene expression-TP53-Unnamed 4 TP53
Species: Homo sapiens
Database: Enrichr library Rummagene transcription factors
Study: PMC9397613
Set type: gene sets mined from supplementary tables of open-access papers
Resource: https://rummagene.com/

Genes (25):
- ARHGEF19 (Rho guanine nucleotide exchange factor 19)
- ASS1 (argininosuccinate synthase 1)
- AUNIP (aurora kinase A and ninein interacting protein)
- BDH1 (3-hydroxybutyrate dehydrogenase 1)
- CCDC88C (coiled-coil and HOOK domain protein 88C)
- CNKSR1 (connector enhancer of kinase suppressor of Ras 1)
- DEF6 (DEF6 guanine nucleotide exchange factor)
- GALNT6 (polypeptide N-acetylgalactosaminyltransferase 6)
- GRK2 (G protein-coupled receptor kinase 2)
- IGSF9 (immunoglobulin superfamily member 9)
- KDM2A (lysine demethylase 2A)
- MAPK13 (mitogen-activated protein kinase 13)
- MCM2 (minichromosome maintenance complex component 2)
- MED30 (mediator complex subunit 30)
- NET1 (neuroepithelial cell transforming 1)
- PROB1 (proline rich basic protein 1)
- SASS6 (SAS-6 centriolar assembly protein)
- SGF29 (SAGA complex associated factor 29)
- SPEN (spen family transcriptional repressor)
- STRBP (spermatid perinuclear RNA binding protein)
- TET3 (tet methylcytosine dioxygenase 3)
- TMEM216 (transmembrane protein 216)
- TSEN54 (tRNA splicing endonuclease subunit 54)
- WDR74 (WD repeat domain 74)
- ZNF296 (zinc finger protein 296)
